adenosine deaminase activity
Candida albicans SC5314, Gene Ontology annotations

Catalysis of the reaction: adenosine + H2O = inosine + NH4+.

Identifier: GO:0004000
Synonyms: adenosine deaminase reaction
Parent terms: is a hydrolase activity, acting on carbon-nitrogen (but not peptide) bonds, in cyclic amidines; is a deaminase activity
Child terms with annotated genes: tRNA-specific adenosine deaminase activity (3)
Aspect: molecular function
Evidence codes: IEA electronic annotation

Genes annotated directly (1):
- CAALFM_C700130WA (tRNA-specific adenosine deaminase): enables, IEA

Further genes annotated to more specific terms (2):
- CAALFM_C108140WA (uncharacterized protein)
- CAALFM_C201510CA (tRNA(adenine34) deaminase)
